# FOXD4L3 (forkhead box D4 like 3)

Organism: Homo sapiens
Source: ChEA3 tissue library, colon
Content: genes co-expressed with the factor in samples of this tissue

Co-expressed genes (300):
FOXD4, FOXD4L4, FOXD4L1, KIF18B, MSLNL, LRIT3, PLAC8L1, GUCA1B, RP11-460N20.7, PLK1, KPNA2, GTPBP3, TEDC2, TP73, AOC2, NKX2-8, MAGEA3, CCNF, CTU2, BOP1, SNAPC4, RRP9, CDC20, UBE2O, GAL,
NME1, LHX2, RAC3, PKMYT1, EMC8, TMEM201, RECQL4, NOC2L, SLC25A22, DNAAF3, CT45A11P, NMU, CDT1, MAGEA2, SNRPB, AMH, CDCA5, CPNE7, PA2G4, RCC1, UBE2S, NOP2, TRIM28, OTX1, RUMY4,
KHSRP, EEF1A2, LRFN1, VARS1, POMGNT2, GTSE1, SHISA8, RNPS1, PPAN-P2RY11, SPINDOC, PPRC1, UCN, RP11-121C6.4, PAK6, PERM1, NPW, RBMXL2, PRMT5, ALYREF, MCIDAS, WNT10B, ZIC2, RP5-882O7.1, NALF2, KHSRPP1,
PLEKHN1, ATAD3A, NELFA, HOXC9, TROAP, RAD54L, DBNDD1, SMN1, TONSL, PAX9, MPP3, ZMYND19, CBX2, RP11-472B18.1, GEMIN4, NACC1, DHX30, ASPNAT, RNF151, ELFN2, SGTA, ARHGAP39, SKA3, KLHL17, TWNK,
TGM1, CDCA8, AP001331.1, THOP1, ONECUT3, RTN4RL1, ESPL1, GRWD1, DPH2, GNB3, STIP1, HS6ST2, CCDC137, BYSL, HSP90AB1, ANKRD13B, BIRC5, CCNP, DIRAS1, TACC3, CILP2, DHX37, LRRC59, MYBBP1A, ZNF142,
ATAD3B, YRDC, GCSH, IRX4, ADM5, EXOSC4, LMNB2, PAICS, KRTAP2-4, MRTO4, CCDC86, PUF60, RBM14, FAAHP1, CHAF1A, GAMT, RP4-612B18.3, POLR3H, MCM5, NUP188, RTN4RL2, TECTA, SENP3-EIF4A1, GSTM3P1, AC026954.6,
POLRMT, U2AF2, PRR22, FOXD4L6, H2AX, ATP2A1, NUDT5, CDK2, AIRIM, TIMM44, H2AZ1, RRH, RPRML, CCT3, AURKB, CSAG3, KIFC1, RP1-85D24.1, LARGE2, SNRPCP1, SMPD4, TK1, CBARP, RANGAP1, TCOF1,
CGB7, MCM2, ACTR5, RUVBL2, INCENP, GPAT2, USP39, NUP93, TRAP1, PHRF1, GINS2, GRPEL1, RASGEF1A, AC017079.3, EIF5A, NTSR1, ASIC3, LMTK3, CDCA4, QSOX2, PRMT1, RAD23B, CDH24, DHX34, ELAVL1,
CCDC124, TXNRD3, POLE3, CHERP, MEN1, DCAF1, CCNB1, UTP4, PYCR1, PKN3, KREMEN2, EPOP, PABIR2, TPX2, ADGRL1, HS3ST1, NPM3, FARSA, NANOGNBP3, GPS1, FBXL16, KCNH3, LMX1B, SLC4A2, FGFRL1,
PDCD11, AEN, PFAS, EIF4A3, P2RY11, NTF4, FBXO41, ORC1, TICRR, PPAT, MRM3, GRIN2D, LAPTM4B, TYMS, RP11-296E7.1, HES4, RP11-11A9.1, GCAT, YBX1P5, CDR2L, IPO4, RPUSD2, ARHGAP11A, HNRNPL, RRP1,
TMEM221, NKX6-1, RAN, SLC16A8, MT1XP1, SRSF9, SLC19A1, TNFRSF12A, SLC4A11, PMPCA, LYG1, SETD1A, RP3-461F17.1, ASIC1, CTXN1, CNTF, IMP4, MYBL2, CAD, EXOSC9, CDC25A, KMT5A, PSMD12, POLD1, LHB,
CST6, UBL4B, PITX3, PKMP3, HROB, RP4-597N16.1, GABRD, MARK2P9, ADAM11, CPLX1, PDF, GINS1, E2F3, FOXK2, NR2C2AP, CCT2, PELP1, ADISSP, UBFD1, PES1, POLR1G, RP11-38J22.2, PTBP1, NUP85, GTSF1
